GO term: L-methionine metabolic process
Species: Dictyostelium discoideum
Database: Gene Ontology annotations
Description: The chemical reactions and pathways involving L-methionine (2-amino-4-(methylthio)butanoic acid), a sulfur-containing, essential amino acid found in peptide linkage in proteins.
Identifier: GO:0006555
Synonyms: methionine metabolism
Parent terms: is a sulfur amino acid metabolic process; is a proteinogenic amino acid metabolic process
Child terms with annotated genes: L-methionine cycle (5); L-methionine biosynthetic process (6)
Aspect: biological process
Evidence codes: IEA electronic annotation; ISS sequence or structural similarity

Genes annotated directly (2):
- DDB_G0279137 (methylenetetrahydrofolate reductase): involved in, IEA
- metK (S-adenosylmethionine synthetase): acts upstream of or within, ISS

Further genes annotated to more specific terms (10):
adi1 DDB_G0267824 DDB_G0267834 DDB_G0268036 DDB_G0279211 DDB_G0283309 DDB_G0284915 DDB_G0286763 mtr sahA
